# regulation of oocyte development

Organism: Caenorhabditis elegans
Source: Gene Ontology annotations
Aspect: biological process
Evidence codes: IMP mutant phenotype

Any process that modulates the rate or extent of the process whose specific outcome is the progression of an oocyte over time, from initial commitment of the cell to its specific fate, to the fully functional differentiated cell.

Genes annotated directly (2):
- gck-1 (Germinal center kinase 1;non-specific serine/threonine protein kinase): involved in, IMP PMID:19826475
- cpi-2 (Cystatin cpi-2): involved in, IMP PMID:16857685

Further genes annotated to more specific terms (11):
- oma-2 (CCCH-type zinc finger protein oma-2)
- gld-1 (Female germline-specific tumor suppressor gld-1)
- vha-19 (V-type proton ATPase subunit S1)
- oma-1 (CCCH-type zinc finger protein oma-1)
- atx-2 (Ataxin-2 homolog;Sm domain-containing protein)
- rnp-1 (RNA-binding protein rnp-1)
- sig-7 (Peptidyl-prolyl cis-trans isomerase sig-7)
- fog-3 (Anti-proliferative protein domain-containing protein)
- unc-13 (Phorbol ester/diacylglycerol-binding protein unc-13;Protein kinase C)
- lin-41 (Protein lin-41)
- fem-3 (Sex-determination protein fem-3)

Identifier: GO:0060281
Parent terms: is a regulation of oogenesis
Regulates: regulates oocyte development
Child terms with annotated genes: positive regulation of oocyte development (11)
